Compounds and their targets, DGIdb
Organism: Homo sapiens

PMID25522065-Compound-32: MCHR1 (TTD)
PMID25522065-Compound-34: MCHR1 (TTD)
PMID25522065-Compound-39: MCHR1 (TTD)
PMID25522065-Compound-47: MCHR1 (TTD)
PMID25522065-Compound-7: MCHR1 (TTD)
PMID25522065-Compound-11: MCHR1 (TTD)
PMID25522065-Compound-14: MCHR1 (TTD)
MCH antagonist: MCHR1 (TTD)
PMID25522065-Compound-16: MCHR1 (TTD)
PMID25522065-Compound-18: MCHR1 (TTD)
PMID25522065-Compound-2: MCHR1 (TTD)
PMID25522065-Compound-23: MCHR1 (TTD)
PMID25522065-Compound-26: MCHR1 (TTD)
PMID25522065-Compound-27: MCHR1 (TTD)
PMID25522065-Compound-31: MCHR1 (TTD)
PMID25522065-Compound-33: MCHR1 (TTD)
PMID25522065-Compound-35: MCHR1 (TTD)
PMID25522065-Compound-36: MCHR1 (TTD)
PMID25522065-Compound-37: MCHR1 (TTD)
PMID25522065-Compound-38: MCHR1 (TTD)
PMID25522065-Compound-42: MCHR1 (TTD)
PMID25522065-Compound-44: MCHR1 (TTD)
PMID25522065-Compound-46: MCHR1 (TTD)
PMID25522065-Compound-48: MCHR1 (TTD)
PMID25522065-Compound-49: MCHR1 (TTD)
PMID25522065-Compound-50: MCHR1 (TTD)
PMID25522065-Compound-8: MCHR1 (TTD)
T-226293: MCHR1 (TTD); DHCR24 (TTD)
NGD-4715: MCHR1 (TdgClinicalTrial)
ALB-127158(A): MCHR1 (TdgClinicalTrial)
C3: MCHR1 (agonist; GuideToPharmacology)
[125I]MCH (HUMAN, MOUSE, RAT): MCHR1 (agonist; GuideToPharmacology)
COMPOUND 2 [PMID: 11375253]: MCHR1 (agonist; GuideToPharmacology)
[3H]MCH (HUMAN, MOUSE, RAT): MCHR1 (agonist; GuideToPharmacology)
[125I][PHE13,TYR19]MCH: MCHR1 (agonist; GuideToPharmacology)
P-GUANIDINOBENZOYL-MCH-(7-17): MCHR1 (agonist; GuideToPharmacology)
VARIANT MCH: MCHR1 (agonist; GuideToPharmacology)
S36077: MCHR1 (agonist; GuideToPharmacology)
MCH6-17: MCHR1 (agonist; GuideToPharmacology)
S36057: MCHR1 (agonist; GuideToPharmacology)
